# PMC9942993-pone.0281645.s002.xlsx-AR As Non-Adaptive As maint-ENSEMBL AR

Organism: Homo sapiens
Source: Enrichr library Rummagene transcription factors
Set type: gene sets mined from supplementary tables of open-access papers
Resource: https://rummagene.com/

Genes (124):
ADGRF1, ADGRF5, ADGRG6, ADTRP, AFF3, ALB, ALDH1A3, ALX4, APELA, ASZ1, ATOH1, ATP2B4, BASP1, BEAN1, CA8, CALCOCO1, CCDC83, CCNG2, CDC14A, CDK6, COL14A1, COL17A1, CPA6, CPED1, CTTNBP2,
DACH1, DISP2, EAF2, ELF5, ELMO1, EMID1, EMP1, FKBP5, FREM2, GNB4, GNG2, GPR85, GRAMD1C, IHH, INHBA, KLHL24, LAMA1, LAMC2, LMNTD1, LRRN1, LTBP1, LUM, LYPD6B, MAF, MAN1A1,
MCAM, MDGA1, MED12L, MXI1, MYO1E, NCAPD3, NIPSNAP3A, NIPSNAP3B, NNMT, NPR1, NR4A2, ORM1, ORM2, PARP8, PDZRN4, PFKFB2, PGC, PIK3IP1, PKIB, PLA2G4D, PLA2G4E, PLEKHS1, POU2F3, PPFIA2, PPP1R1A,
PTPRM, RBM24, REEP2, RFPL1, RFPL2, RFPL3, RFPL4A, RFPL4AL1, RGL3, ROS1, RTN1, SALL2, SDK1, SERPINI1, SESN1, SI, SLC2A14, SLC2A3, SLC2A5, SLC3A1, SLC45A2, SLC4A10, SLC4A4, SLC5A1, SLC5A4,
SLCO2A1, SNAI2, SOBP, ST7, STARD4, STEAP4, SYTL2, SYTL5, TDRD6, TESPA1, TLCD5, TMEM59L, TMPRSS2, TPM2, TRIB1, TRIB2, TUBA3C, TUBA3D, VPS26B, WNT10B, WNT2, WWTR1, YPEL3, ZBP1

Study: PMC9942993
